Organism: Mus musculus
Source: miEAA, NPInter mature

microRNAs (10):
- mmu-miR-149-5p
- mmu-miR-3085-3p
- mmu-miR-330-5p
- mmu-miR-293-5p
- mmu-miR-326-3p
- mmu-miR-320-3p
- mmu-miR-3064-5p
- mmu-miR-292a-5p
- mmu-miR-493-3p
- mmu-miR-290a-5p

microRNA set: NONMMUG021378
